GO term: alpha-glucosidase activity
Species: Drosophila melanogaster
Database: Gene Ontology annotations
Description: Catalysis of the hydrolysis of terminal, non-reducing alpha-linked alpha-D-glucose residue with release of alpha-D-glucose.
Identifier: GO:0090599
Parent terms: is a glucosidase activity
Child terms with annotated genes: amylo-alpha-1,6-glucosidase activity (1); alpha-1,4-glucosidase activity (11); Glc3Man9GlcNAc2 oligosaccharide glucosidase activity (1); Glc2Man9GlcNAc2 oligosaccharide glucosidase activity (1)
Aspect: molecular function
Evidence codes: IBA biological aspect of ancestor; IEA electronic annotation

Genes annotated directly (2):
- GCS2alpha (Glucosidase 2 alpha subunit): enables, IBA
- GCS1 (Glucosidase 1): enables, IEA

Further genes annotated to more specific terms (12):
- CD98hc (CD98 heavy chain)
- CG9485 (uncharacterized protein)
- Mal-A1 (Maltase A1)
- Mal-A2 (Maltase A2)
- Mal-A3 (Maltase A3)
- Mal-A4 (Maltase A4)
- Mal-A5 (Maltase A5)
- Mal-A6 (Maltase A6)
- Mal-A7 (Maltase A7)
- Mal-A8 (Maltase A8)
- Mal-B1 (Maltase B1)
- Mal-B2 (Maltase B2)
